Organism: Homo sapiens
Source: ChEA3 tissue library, urinary
Content: genes co-expressed with the factor in samples of this tissue

Co-expressed genes (300):
NFKB2, ARID5A, PDLIM7, ACHE, NAB2, AGER, LCAT, R3HDM4, BCL3, INAFM1, DMPK, LAG3, DAPK3, RARA, ZSWIM4, AC005776.1, MAFG, PCBP4, NFKBIE, CDK11A, SSBP4, ZYX, PLEKHA4, LRCH4, ERF,
CLASRP, UPF3AP3, EGFL8, RP11-631M6.2, SCX, UBALD1, PRRT2, HOMER3, WHRN, TMEM259, RCE1, B4GALNT4, MAP3K14, JUND, TNFRSF12A, NECTIN2, MIIP, SBNO2, LIMD2, NLGN2, IZUMO4, USP42, PPP1R12C, NFKBID, IL3RA,
THOC6, CLCF1, PNKP, CEACAM19, PLA2G4B, RPSAP52, SPACDR, SAP25, WASH7P, DLG4, SPSB3, CNN2, RASSF1, AL513523.1, AL513523.2, DUSP8, MEF2B, FAM156B, ADM5, UBE2I, ADAMTS10, WASH3P, PLEKHG2, FO538757.1, PPP1R15A,
PHF1, STX1A, CXCR5, RHBDF1, PRKCG, MARK2P5, LPAR2, SERTAD1, SRF, RP11-231C14.4, C1orf159, ATG4B, CRTC2, UBXN11, RELT, GNB3, BGLAP, CYTH2, ZBTB17, SLC26A10P, CBARP, RELA, SPACA6, NFATC1, IRF3,
CDK9, SLC75A1, PRSS50, RP13-608F4.5, FGF17, ULK1, TCF25, TMEM132A, AUP1, IER5L, MEIS3, CDK11B, CTC-281F24.5, PTMS, C20orf96, SPHK1, KLF15, TSPAN4, RP11-1060J15.5, IQCN, MICAL1, GPR3, STARD3, RPS26P11, ARFGAP1,
RALY, AP4M1, ARHGAP33, KDM6B, PTOV1, CTD-3236F5.1, ZSCAN1, RFX1, SMOX, MAP2K7, TNFRSF25, GDNF, GAPDHP45, CACNB1, MIB2, RP11-2H8.4, CTD-2521M24.13, SOCS5P2, TRAF4, ANKRD11, YJU2B, H2BW2, HIC1, ZFYVE27, AKAP8L,
SCNN1D, ATXN7L2, CENPT, MUS81, TSSC4, ELOBP4, SCARF2, MAGED4B, INTS15, ST6GALNAC4P1, EMP3, OR6V1, NCKAP5L, BRSK1, FOSL1P1, SAP30BP, MATCAP1, BCAR1, DEDD2, DCAF15, RPL21P44, MXD3, SAPCD2P3, RP5-867C24.1, NCAPGP1,
NPIPP1, RP11-430K21.2, UCKL1, PIM1, BMP1, TAMALIN, CCDC154, AC005077.8, TFE3, HGS, TESK1, PLK3, CNTROB, NPEPL1, NPIPB11, GS1-164F24.1, IGF2BP2, ATAT1, CSNK1G2, NTN5, RP3-453I5.2, FGFR1, GABBR1, USP36, WASH2P,
RP4-669L17.8, ACAP3, COL11A2, ADGRL1, RP11-213G2.5, FBN3, DBN1, PABPN1, DXO, UBAP1, NXF1, RP11-510N19.2, RHOT2, REC8, PI4KAP2, PCED1A, DRAP1, BUD23, PRKD2, NPIPA5, PLIN3, CWC25, AP5Z1, DRD4, RBCK1,
LMNA, FPGS, TEAD3, TSPYL2, DNM1, RP11-793H13.10, RTL5, FIZ1, BIN3, RABEP2, HOXC8, ADAMTS7, CEP164, MYADM, GPR173, DMWD, VPS37B, SPATA2L, PLEKHM2, MAMDC4, PLD2, LENG8, AKAP17A, SIX5, CDH24,
FADS3, REXO1, SYNGAP1, CDK3, PISD, PIAS4, GNL1, CDC37, ACD, ZNF335, FAM193B, SRRT, TNFRSF18, HEXD, IL4I1, PHETA1, GRAMD1A, PRKRIP1, SEMA4C, MIDN, HOXC9, GNG8, TMEM86B, ZNF692, STAT3,
SLC25A37, CACNB3, ANO8, GTF2IRD1, RFNG, PACS2, GDI1, CFAP251, MAP2K3, LEMD2, PHC2, SPPL2B, PSME2, CCN1, AC108448.2, AC138969.4, GAPDHP66, ARHGAP4, HOXD9, TNIP2, SMARCD3, LMF2, GLI1, ARHGEF1, MAFK

Transcription factor: RELB (RELB proto-oncogene, NF-kB subunit)
